Organism: Homo sapiens
Source: Enrichr library PFOCR Pathways 2023
Set type: genes read from a pathway figure of a published paper
Resource: https://pfocr.wikipathways.org/

Genes (10):
- CXCL12 (C-X-C motif chemokine ligand 12)
- HGF (hepatocyte growth factor)
- IL4 (interleukin 4)
- IL6 (interleukin 6)
- MMP10 (matrix metallopeptidase 10)
- MMP2 (matrix metallopeptidase 2)
- MMP3 (matrix metallopeptidase 3)
- MMP9 (matrix metallopeptidase 9)
- MSC (musculin)
- TNC (tenascin C)

Gene set: PMC4355577 F2
Study: PMC4355577
